# Wandering spleen

Organism: Homo sapiens
Source: Enrichr library Rare Diseases AutoRIF ARCHS4 Predictions
Set type: genes associated with a disease
Resource: https://amp.pharm.mssm.edu/geneshot/

Genes (200):
ABCC1, ABL1, ACIN1, ACTN4, AKT1, AKT1S1, ANAPC2, ANKRD52, AP1B1, AP3D1, APH1A, ARHGEF2, ATAD3A, ATXN2L, ATXN7L3, AXIN1, BAG6, BLTP2, BSG, CAD, CALR, CAPN1, CAPN15, CAPNS1, CARM1,
CCAR2, CDC37, CENPB, CERS2, CHERP, CIC, CIZ1, CLCN7, CLPTM1, CLUH, CMTR1, CNOT3, CPSF1, CPSF7, CSNK1G2, DAZAP1, DCAF15, DDX54, DHX37, DHX38, DIAPH1, DNM2, DUS1L, E2F1, EEF2,
EIF3B, EIF3C, EIF4G1, EIF4H, ELF4, ERF, ESYT1, FBXL19, FLII, FURIN, GAK, GANAB, GATAD2A, GCN1, GNB2, GRK2, GRK6, GTF3C1, HCFC1, HDGF, HIRA, HNRNPL, HNRNPUL1, ILF3, INCENP,
INPPL1, INTS1, IRAK1, ISY1-RAB43, KDM5C, KHSRP, KIFC1, KLF16, LASP1, LDB1, LMNB1, LMNB2, LONP1, LRRC59, MAPKAPK2, MAZ, MGAT4B, MINK1, MOGS, MTA2, MYBBP1A, MYH9, NACC1, NCLN, NDOR1,
NELFB, NOC2L, NOL6, NOP9, NPLOC4, NUCB1, NUP210, OGFR, P4HB, PBX2, PCNX3, PES1, PFKL, PHF19, PHRF1, PIEZO1, PKM, PKN1, PLCB3, PNPLA6, POLD1, POLRMT, POM121, PPP6R1, PRKCSH,
PRPF19, PRPF8, PRRC2A, PSMD3, PTBP1, PTPA, RAB1B, RAB35, RANGAP1, RAVER1, RCC2, REPIN1, REXO1, RNF40, RPS6KA4, RUSF1, SART1, SBF1, SCAF1, SCRIB, SDF4, SEC16A, SEC61A1, SENP3, SEPTIN9,
SETD1A, SF1, SF3A2, SH3BP5L, SLC1A5, SLC38A10, SLC39A7, SLC4A2, SMARCD2, SMG5, SMPD4, SND1, SNRNP200, SRRM2, SRRT, SSRP1, STRN4, SUPT5H, SUPT6H, SURF4, SYMPK, SZRD1, TAF15, TAOK2, TBC1D9B,
TKT, TLN1, TMEM250, TMEM259, TPD52L2, TRAF7, TRAPPC10, TRIM28, U2AF2, UBR4, UBTF, UPF1, USP19, USP5, VARS1, VCP, WDR1, WDR5, XAB2, YBX1, ZC3H7B, ZDHHC5, ZNF598, ZNF787, ZNF865
